GO term: gamma-glutamyl carboxylase activity
Species: Dictyostelium discoideum
Database: Gene Ontology annotations
Description: Catalysis of the reaction: peptidyl-glutamate + reduced vitamin K + CO2 + O2 = peptidyl-gamma-carboxyglutamate + vitamin K epoxide.
Identifier: GO:0008488
Parent terms: is a carboxy-lyase activity
Aspect: molecular function
Evidence codes: IBA biological aspect of ancestor; IEA electronic annotation

Genes annotated directly (1):
- DDB_G0282903 (hypothetical protein): enables, IEA; IBA
